Set: bacterial nucleoid
Species: Homo sapiens
Database: Harmonizome dataset COMPARTMENTS Text-mining Protein Localization Evidence Scores
Description: The region of a bacterial cell to which the DNA is confined. (Gene Ontology, GO_0043590)
Set type: cellular component
Association: protein-cellular component associations from automated text-mining of biomedical literature
Measurement: association by text-mining

Genes (23):
- DHX30 (DExH-box helicase 30)
- ELK3 (ETS transcription factor ELK3)
- ANOS1 (anosmin 1)
- H1-1 (H1.1 linker histone, cluster member)
- KIN (Kin17 DNA and RNA binding protein)
- TAPBP (TAP binding protein)
- ELF3 (E74 like ETS transcription factor 3)
- SSBP1 (single stranded DNA binding protein 1)
- RRM1 (ribonucleotide reductase catalytic subunit M1)
- AADACL3 (arylacetamide deacetylase like 3)
- TFAM (transcription factor A, mitochondrial)
- CFH (complement factor H)
- ALLC (allantoicase)
- H2AC20 (H2A clustered histone 20)
- H2AC18 (H2A clustered histone 18)
- H2AC19 (H2A clustered histone 19)
- TBP (TATA-box binding protein)
- LYZ (lysozyme)
- TOP1 (DNA topoisomerase I)
- SRY (sex determining region Y)
- TRH (thyrotropin releasing hormone)
- CWC15 (CWC15 spliceosome associated protein)
- DNAH8 (dynein axonemal heavy chain 8)
